Disease: Bjornstad syndrome
Species: Homo sapiens
Database: Rat Genome Database disease ontology annotations
Description: A syndrome that is characterized by early onset of hearing loss and hair loss due to pili torti, has material basis in homozygous or compound heterozygous mutation in the BCS1L gene on chromosome 2q35.
Identifier: DOID:0050677
Synonyms: BJS; deafness and pili torti, Bjornstad type; deafness-pili torti-hypogonadism syndrome; pili torti and nerve deafness; pili torti-deafness syndrome; pili torti-sensorineural hearing loss
Parent terms: is a autosomal recessive disease; is a sensorineural hearing loss; is a syndrome; is a hair disease; is a mitochondrial metabolism disease
Evidence codes: EXP inferred from experiment; IAGP association of genotype and phenotype

Genes annotated directly (1):
- BCS1L (BCS1 ubiquinol-cytochrome c reductase complex chaperone): EXP from CTD; IAGP from ClinVar; IAGP from OMIM; 6 more
